# common variable immunodeficiency 14

Organism: Caenorhabditis elegans
Source: Alliance of Genome Resources disease annotations
Evidence codes: IEA electronic annotation

A common variable immunodeficiency that has material basis in heterozygous mutation in the IRF2BP2 gene on chromosome 1q42.

Associated genes (1):
- ifbp-1 (Interferon regulatory factor 2-binding protein 1 & 2 zinc finger domain-containing protein;Interferon regulatory factor 2-binding protein 1/2-like C3HC4 zinc finger domain-containing protein): implicated via orthology, IEA based on IRF2BP2 (Hsa)

Identifier: DOID:0081156
Synonyms: CVID14; IRF2BP2-RELATED CONDITION
Parent terms: is a autosomal dominant disease; is a common variable immunodeficiency
